# negative regulation of mitotic telomere tethering at nuclear periphery

Organism: Candidozyma auris
Source: Gene Ontology annotations
Aspect: biological process
Evidence codes: IEA electronic annotation

Any process that stops, prevents or reduces the frequency, rate or extent of mitotic telomere tethering at nuclear periphery.

Genes annotated directly (1):
- B9J08_002497: acts upstream of or within, IEA

Identifier: GO:1904537
Synonyms: down regulation of mitotic telomere tethering at nuclear periphery; down-regulation of mitotic telomere tethering at nuclear periphery; downregulation of mitotic telomere tethering at nuclear periphery
Parent terms: is a negative regulation of biological process; is a regulation of mitotic telomere tethering at nuclear periphery
Regulates: negatively regulates mitotic telomere tethering at nuclear periphery
